medium-chain fatty-acyl-CoA catabolic process
Rattus norvegicus, Gene Ontology annotations

The chemical reactions and pathways resulting in the breakdown of medium-chain fatty-acyl-CoAs, any derivative of coenzyme A in which the sulfhydryl group is in a thioester linkage with a medium-chain fatty-acyl group. A medium-chain fatty acid has an aliphatic tail containing 6 to 12 carbons.

Identifier: GO:0036114
Synonyms: medium-chain fatty-acyl-CoA breakdown; medium-chain fatty-acyl-CoA catabolism; medium-chain fatty-acyl-CoA degradation
Parent terms: is a medium-chain fatty-acyl-CoA metabolic process; is a fatty-acyl-CoA catabolic process
Aspect: biological process
Evidence codes: IEA electronic annotation; ISO sequence orthology; ISS sequence or structural similarity

Genes annotated directly (4):
- Acot7 (acyl-CoA thioesterase 7): involved in, ISO
- Nudt19 (nudix hydrolase 19): involved in, ISS; IEA; ISO
- Nudt7 (nudix hydrolase 7): involved in, ISO
- Nudt8 (nudix hydrolase 8): involved in, ISO
